# centriole (GO:0005814)

Organism: Caenorhabditis elegans
Source: WormEnrichr library GO Cellular Component AutoRIF
Set type: genes linked to the term through PubMed papers that mention both

Genes (68):
ajm-1, ccep-290, cdk-2, cgh-1, che-10, che-11, che-12, che-13, che-14, che-2, che-3, cki-2, cyl-1, daf-10, daf-19, daf-6, gip-1, gsp-1, gsp-2, hal-3, him-3, kin-3, klp-15, klp-16, klp-18,
let-92, lin-14, lin-23, lin-28, mdf-1, mdf-2, mec-1, mec-8, noca-1, osm-1, osm-3, osm-5, osm-6, osm-9, paa-1, plk-1, pph-4.1, pph-4.2, ptrn-1, rsa-1, rsa-2, sas-1, sas-4, sas-5, sas-6,
sds-22, sep-1, spd-1, spd-2, spd-5, such-1, sur-6, syx-4, szy-2, szy-20, tpxl-1, ttll-11, ttll-4, ttll-5, ttx-1, unc-75, zyg-1, zyg-9
